antifungal humoral response (GO:0019732)
Mus musculus, miEAA, GO Annotations indirect mature

microRNAs (21):
mmu-miR-466f, mmu-miR-17-5p, mmu-miR-466h-5p, mmu-miR-466q, mmu-miR-16-5p, mmu-miR-466n-5p, mmu-miR-15a-5p, mmu-miR-541-5p, mmu-miR-33-5p, mmu-miR-466m-5p, mmu-miR-466i-5p, mmu-miR-669m-5p, mmu-miR-466f-5p, mmu-miR-106a-5p, mmu-miR-135a-5p, mmu-miR-200b-3p, mmu-miR-466d-5p, mmu-miR-669g, mmu-miR-20a-5p, mmu-miR-466k, mmu-miR-466j
